Organism: Escherichia coli K-12
Source: Gene Ontology annotations
Aspect: molecular function
Evidence codes: EXP inferred from experiment; IDA direct assay; IEA electronic annotation

Genes annotated directly (1):
- waaO (UDP-D-glucose:(glucosyl)LPS alpha-1,3-glucosyltransferase): enables, IDA PMID:24479701; EXP PMID:9765561; IEA

GO term: lipopolysaccharide glucosyltransferase II activity
Catalysis of the reaction: UDP-glucose + lipopolysaccharide = UDP + alpha-D-glucosyl-lipopolysaccharide.
Identifier: GO:0047270
Synonyms: LPS glucosyltransferase II activity
Parent terms: is a UDP-glucosyltransferase activity
